# MP_ABNORMAL_FREE_FATTY_ACIDS_LEVEL

Organism: Mus musculus
Source: MSigDB 2026.2.Mm, Mammalian Phenotype Ontology

any anomaly in the concentration of the fatty acids which occur in plasma as a result of lipolysis in adipose tissue or when plasma triacyglycerols are taken into tissues

Members (239):
Tnf, Cdk15, Plin5, Nos3, Apol6, Npy1r, Ccny, Mlxipl, Rnf169, Fads3, Ucp1, Mpzl3, Cldn12, Frrs1, Lgals12, Ift25, Mier1, Palb2, Lepr, Bcat2, Ap2a2, Echs1, Crtc3, Emid1, Ralgapa1,
Pde3b, Crhr2, Tlr2, Map3k1, Zbtb32, Osm, Rarres2, Rfc1, Chd7, Zdhhc4, Aldh2, Bmal1, Neu2, Nsun2, Fgf21, Foxa2, Irf8, Abhd15, Foxo1, H1f10, Gck, C1qtnf1, Kdm3a, Arv1, Kmt2b,
Dennd5b, Gfral, Plaat3, Otud3, Ppm1l, Dnajc15, Pgrmc1, Ffar2, Lgals7, Acss1, Tbc1d22a, Adck2, Rock2, Nmu, Sgms2, Agpat2, Gfm1, Plscr3, Nr1h4, Pdk4, Cpt1a, Tbc1d4, Acot12, Plaat1, Ccdc120,
Cav1, Prkaa2, Ces1d, Apc, Nuak2, Actb, Hbs1l, Chn1, Dctn4, Ap4e1, Ppargc1b, Ska2, Scube3, Slc27a5, Pon3, Slc2a4, Dnajc9, Cenpo, Hnf4a, Mc4r, Inpp5k, Ank2, Prkag2, Ncor1, Irs1,
Cc2d1b, Dip2b, Cbl, Adra1b, Irs2, Gt(ROSA)26Sor, Igf2bp2, Hspb3, Cideb, Hadha, Ppa1, Sar1b, Ces1g, Sec24a, Rpn2, Cidec, Iigp1c, C1qtnf12, Fgl1, Tigit, Ppil3, Col18a1, Zfp637, Adcyap1, Nucb2,
Arrb2, Pex2, C1qtnf2, C3ar1, Lonrf3, Ceacam16, Pitx3, Dhx30, Them5, Krt7, Atp10a, Ypel4, G0s2, Nadk2, Tpgs2, Dusp1, Zfp346, Ecscr, Itga8, C2cd5, Lep, Ccl2, Syce1l, Bbs12, Ucp3,
Ccdc80, Txnip, Epm2a, Rpa1, Scp2, Resp18, Snrk, Dap, Msx1, Osmr, Bloc1s2, Cebpb, Sra1, Bco1, Angptl3, Acadl, Dpy19l3, Plin1, Ldlr, Asxl1, C3, Ncald, Nfkbid, Dbn1, Lipa,
Dgat2, Cacna2d3, Prep, Cldn19, Bscl2, Mgat4a, Cyb5d1, Kif26b, Ccdc18, Inppl1, Acot13, Pparg, Ahsg, Apoa2, Ctf1, Agtrap, Stard10, Ehd2, Slc6a3, Klc2, Hadh, Angptl6, Crebbp, Lipe, Sidt2,
Or4m1, C5ar1, Ncoa3, Plin2, Pycr1, Ppara, Rint1, Trmt10a, Fabp3, Hrh1, Insr, Pnpla1, Mmp8, Nfkb1, Zeb1, Pnpla2, Crbn, Mindy1, Sdha, Cavin1, Snf8, Lpin2, Kcnh3, Tyk2, Polr2h,
Adipoq, Acsm3, Ankrd26, Diaph3, Phyh, Pex11a, Dop1b, Abcg8, Acacb, Sorbs2, Cd36, Fam13a, Mir22, Csf2

Exact source: MP:0010358
